Organism: Canis lupus familiaris
Source: Gene Ontology annotations
Aspect: biological process
Evidence codes: IEA electronic annotation

Genes annotated directly (1):
- SPHK2 (sphingosine kinase 2): involved in, IEA

GO term: positive regulation of mast cell activation involved in immune response
Any process that activates or increases the frequency, rate, or extent of mast cell activation as part of an immune response.
Identifier: GO:0033008
Parent terms: is a positive regulation of immune effector process; is a positive regulation of mast cell activation; is a positive regulation of immune response
Regulates: positively regulates mast cell activation involved in immune response
